NFIC_ENCODE
Homo sapiens, Enrichr library ENCODE and ChEA Consensus TFs from ChIP-X

Set type: target genes near binding peaks of a transcription factor in ChIP experiments

Genes (279):
H2AC6, ZFAS1, NOP10, LOC100131564, MIR1915HG, IRF2, CLTC, FANCL, THOC6, RNU4ATAC, ZNF200, PPM1K, LOC648987, KLF10, EPS8, GAPDH, TRIM7, NDUFB3, MOV10, ACLY, RELA, MIR181A2HG, CFL1, PBLD, C12orf57,
TWF2, TRAPPC2L, ATAD2, STAM, SLC30A7, LYRM2, SLC9A1, LCMT1, CCDC134, FAM117B, TARS1, ATP2B4, ABCA17P, KMT2E, H2BC11, MT2A, TTI2, FAM184A, ATP8B3, DNAJB4, TRIM25, PPP6R1, TRMT10A, FKBP7, CACUL1,
SNRPE, ZFP36L1, ATXN1, CCNC, IRF9, ATP6V0D1, PRDM10-DT, SNRNP70, ABCA3, AP4S1, TPGS1, RTL10, SMG9, SMIM12, TRA2B, PNRC1, HNRNPA2B1, DAGLB, CCDC159, CDCA3, LINC00273, MTF2, PSMB7, UBE2B, RIGI,
MIR22HG, SOAT1, TMEM230, ARPC1B, GTPBP2, HIVEP2, FAM120A, TSC22D4, TGIF2-RAB5IF, ACAA2, TMT1A, SPRED2, TMEM170A, PKM, PPM1D, CDC123, HSBP1L1, KLF9, MCOLN1, HYCC2, DDB2, CDC73, FOS, ECH1, MED28,
PRDM10, SNF8, SLC25A28, CUEDC1, GUCD1, IGF2BP3, H2BC21, PLEKHA3, OGA, ATF7, MRPL34, SERTAD2, LNPEP, ZNFX1, STRN3, NR2C2, NEURL2, TMEM205, PRKCI, SLC44A1, TBL1X, HES1, CTSA, CNOT11, ZBED5,
PSMB3, DCAF8, SAAL1, PIK3R3, RAB8A, NUDT5, LAMP1, STT3A, WDFY1, NKAPP1, ENC1, MDM2, MIR759, N4BP2L2, NEAT1, CITED2, CTNNA1, MIR3687-1, WDR74, CDON, GCHFR, VIRMA, USP5, LZTS2, FNTA,
MDC1, H2BC4, DR1, FUCA2, TIGD5, VPS26C, LDAH, GBE1, JUN, UBR2, ZBTB7B, MIR3925, HSPB1, ICAM1, HMGA1, H2AC21, BAZ2A, BCOR, GADD45B, SLC39A10, BMF, WDR81, ACBD5, OXA1L, TMEM18,
DUSP1, UPP1, PKN2, CDK7, EGR1, MPC2, WBP4, NFKBIA, RB1, RNF19A, STAG1, EEF2K, OGG1, GALNS, TANK, ZBTB26, ZNF76, GADD45A, MIR1915, H3C2, CS, GINM1, LZIC, ARID1A, TCP11L1,
H4C2, MIR663A, EEF1D, EFTUD2, TFAP4, FAM120AOS, H1-4, DRC8, NUP153, H1-2, EEF1A1, LOC643770, FERMT3, H2AC20, H2AC11, CREBL2, FAAP100, ECI1, BTBD19, NOCT, LOC100129046, HERC5, FOXRED2, AZI2, CAND1,
ERAP1, TIA1, NBR1, UQCC6, RNF168, MIR3648-1, HNRNPH3, ZNF148, TSPAN4, SLC25A45, ZNF230, EXTL2, TGS1, SEH1L, TGIF2, MTTP, TRAF4, WEE1, PMVK, LDHA, SKIL, RPS14, ACAT1, LOC728175, GNB1L,
REPIN1, GPX4, HCFC1R1, BHLHE40, RNU11, CRLS1, STK11IP, MUS81, SNRPD3, DNAAF19, H2BC5, MYL12A, SCARNA17, MLX, HBP1, NMNAT1, TIPARP, SPRED1, TIPARP-AS1, POLR2M, PHLDA1, TMEM68, IRF2BPL, IDH3A, CBX3,
H2AC4, ST3GAL5, DCAF6, EGOT
